GOMF_G_PROTEIN_COUPLED_NEUROTRANSMITTER_RECEPTOR_ACTIVITY
Homo sapiens, MSigDB 2026.2.Hs, GO molecular function

G protein-coupled neurotransmitter receptor activity

Exact source: GO:0099528

Members (13):
- ADRB1 (adrenoceptor beta 1)
- CHRM1 (cholinergic receptor muscarinic 1)
- CHRM2 (cholinergic receptor muscarinic 2)
- CHRM3 (cholinergic receptor muscarinic 3)
- CHRM4 (cholinergic receptor muscarinic 4)
- CHRM5 (cholinergic receptor muscarinic 5)
- GABBR1 (gamma-aminobutyric acid type B receptor subunit 1)
- GABRB1 (gamma-aminobutyric acid type A receptor subunit beta1)
- GPR158 (G protein-coupled receptor 158)
- GRM1 (glutamate metabotropic receptor 1)
- KCTD12 (potassium channel tetramerization domain containing 12)
- KCTD16 (potassium channel tetramerization domain containing 16)
- KCTD8 (potassium channel tetramerization domain containing 8)
